Gene list: 5'-nucleotidase activity
Species: Homo sapiens
Database: Harmonizome dataset GO Molecular Function Annotations 2023
Description: Catalysis of the reaction: a 5'-ribonucleotide + H2O = a ribonucleoside + phosphate. (Gene Ontology, GO_0008253)
Link: http://amigo.geneontology.org/amigo/term/GO:0008253
Set type: molecular function
Association: gene-molecular function associations from curated gene annotations
Measurement: association by literature curation

Genes (13):
NT5C3A, NT5M, NT5C1B, NT5DC3, NT5C, NT5E, ACP3, NT5DC4, NT5C3B, NT5C1A, NT5C2, NT5DC2, NT5DC1
